Transcription factor: EOMES (eomesodermin)
Species: Homo sapiens
Database: DoRothEA
Confidence scale: A (highest, curated) to E (lowest, predicted from motifs or co-expression)

Confidence C, positive mode of regulation (22):
- DCDC1 (doublecortin domain containing 1)
- LINGO2 (leucine rich repeat and Ig domain containing 2)
- DOCK10 (dedicator of cytokinesis 10)
- PPP2R2B (protein phosphatase 2 regulatory subunit Bbeta)
- GALNT10 (polypeptide N-acetylgalactosaminyltransferase 10)
- SORBS2 (sorbin and SH3 domain containing 2)
- DOCK2 (dedicator of cytokinesis 2)
- LRIG1 (leucine rich repeats and immunoglobulin like domains 1)
- GRIA1 (glutamate ionotropic receptor AMPA type subunit 1)
- DENND2B (DENN domain containing 2B)
- THSD7A (thrombospondin type 1 domain containing 7A)
- EXOC4 (exocyst complex component 4)
- ASTN2 (astrotactin 2)
- KSR1 (kinase suppressor of ras 1)
- NLGN1 (neuroligin 1)
- FYN (FYN proto-oncogene, Src family tyrosine kinase)
- ARHGAP15 (Rho GTPase activating protein 15)
- TIAM1 (TIAM Rac1 associated GEF 1)
- NRXN3 (neurexin 3)
- AFF1 (ALF transcription elongation factor 1)
- ANK3 (ankyrin 3)
- CSMD3 (CUB and Sushi multiple domains 3)
